Organism: Xenopus tropicalis
Source: Gene Ontology annotations
Aspect: molecular function
Evidence codes: IBA biological aspect of ancestor; IEA electronic annotation

Genes annotated directly (1):
- abhd13 (abhydrolase domain containing 13): enables, IBA

Genes annotated directly: enables, IEA (4):
- desi2l (desumoylating isopeptidase 2 like)
- desi2 (desumoylating isopeptidase 2)
- cln5 (CLN5, intracellular trafficking protein)
- desi1 (desumoylating isopeptidase 1)

Genes annotated directly: enables, IEA; IBA (8):
- abhd10 (abhydrolase domain containing 10)
- abhd17a (abhydrolase domain containing 17A)
- abhd17b (abhydrolase domain containing 17B)
- abhd17c (abhydrolase domain containing 17C)
- lypla1 (lysophospholipase 1)
- lypla2 (lysophospholipase 2)
- lyplal1 (lysophospholipase-like 1)
- ppt1 (palmitoyl-protein thioesterase 1)

GO term: palmitoyl-(protein) hydrolase activity
Catalysis of the reaction: palmitoyl-protein + H2O = palmitate + protein.
Identifier: GO:0008474
Synonyms: palmitoyl-protein hydrolase activity; palmitoyl-protein thioesterase activity; palmitoyl-protein thiolesterase activity
Parent terms: is a thiolester hydrolase activity; is a palmitoyl hydrolase activity; is a catalytic activity, acting on a protein
